Organism: Homo sapiens
Source: Human Protein Atlas

Genes (116):
- DYNC1H1 (dynein cytoplasmic 1 heavy chain 1)
- SUMO4 (small ubiquitin like modifier 4)
- ENSG00000198211
- ALMS1 (ALMS1 centrosome and basal body associated protein)
- ATG7 (autophagy related 7)
- DNAH3 (dynein axonemal heavy chain 3)
- SUMO3 (small ubiquitin like modifier 3)
- DNAH9 (dynein axonemal heavy chain 9)
- TUBB8 (tubulin beta 8 class VIII)
- TTLL6 (tubulin tyrosine ligase like 6)
- RBM5 (RNA binding motif protein 5)
- ATOH7 (atonal bHLH transcription factor 7)
- CETN1 (centrin 1)
- STK33 (serine/threonine kinase 33)
- TUBB4A (tubulin beta 4A class IVa)
- PTPRK (protein tyrosine phosphatase receptor type K)
- STAT4 (signal transducer and activator of transcription 4)
- PPP2R3A (protein phosphatase 2 regulatory subunit B''alpha)
- TUBB2B (tubulin beta 2B class IIb)
- TUBB3 (tubulin beta 3 class III)
- IFT22 (intraflagellar transport 22)
- DNAH2 (dynein axonemal heavy chain 2)
- BBS4 (Bardet-Biedl syndrome 4)
- CFAP43 (cilia and flagella associated protein 43)
- RRAD (RRAD, Ras related glycolysis inhibitor and calcium channel regulator)
- TUBB (tubulin beta class I)
- AGBL2 (AGBL carboxypeptidase 2)
- LRIT1 (leucine rich repeat, Ig-like and transmembrane domains 1)
- ASIP (agouti signaling protein)
- CDK1 (cyclin dependent kinase 1)
- TUBB8B (tubulin beta 8B)
- UBE2A (ubiquitin conjugating enzyme E2 A)
- WDR54 (WD repeat domain 54)
- IFT20 (intraflagellar transport 20)
- AK8 (adenylate kinase 8)
- EYS (EGF-like photoreceptor maintenance factor)
- POC1A (POC1 centriolar protein A)
- ACTR10 (actin related protein 10)
- SUGT1 (SGT1 assembly cochaperone of MIS12 kinetochore complex)
- TUBB4B (tubulin beta 4B class IVb)
- KIF3B (kinesin family member 3B)
- PCNT (pericentrin)
- ODF1 (outer dense fiber of sperm tails 1)
- PKHD1L1 (PKHD1 like 1)
- BBS9 (Bardet-Biedl syndrome 9)
- PMFBP1 (polyamine modulated factor 1 binding protein 1)
- CNTROB (centrobin, centriole duplication and spindle assembly protein)
- MNS1 (meiosis specific nuclear structural 1)
- CEP76 (centrosomal protein 76)
- RANGAP1 (Ran GTPase activating protein 1)
- PPP1CA (protein phosphatase 1 catalytic subunit alpha)
- CCDC91 (coiled-coil domain containing 91)
- ARMC9 (armadillo repeat containing 9)
- RSPH4A (radial spoke head component 4A)
- DRC11 (dynein regulatory complex subunit 11)
- HSPA1A (heat shock protein family A (Hsp70) member 1A)
- HSPA1L (heat shock protein family A (Hsp70) member 1 like)
- FSIP1 (fibrous sheath interacting protein 1)
- FSCB (fibrous sheath CABYR binding protein)
- SAXO1 (stabilizer of axonemal microtubules 1)
- ABHD2 (abhydrolase domain containing 2, acylglycerol lipase)
- CFAP221 (cilia and flagella associated protein 221)
- CEP120 (centrosomal protein 120)
- TUBB1 (tubulin beta 1 class VI)
- MSH4 (mutS homolog 4)
- KIF26A (kinesin family member 26A)
- ARL2 (ARF like GTPase 2)
- SPEF2 (sperm flagellar and cilia associated 2)
- LANCL1 (LanC like glutathione S-transferase 1)
- HSPA6 (heat shock protein family A (Hsp70) member 6)
- LCA5L (lebercilin LCA5 like)
- SCN10A (sodium voltage-gated channel alpha subunit 10)
- PRKCZ (protein kinase C zeta)
- PSMA4 (proteasome 20S subunit alpha 4)
- CDKL1 (cyclin dependent kinase like 1)
- HSPA2 (heat shock protein family A (Hsp70) member 2)
- UNC119B (unc-119 lipid binding chaperone B)
- CEP131 (centrosomal protein 131)
- VPS37A (VPS37A subunit of ESCRT-I)
- TEKT4 (tektin 4)
- CETN2 (centrin 2)
- CBLN1 (cerebellin 1 precursor)
- DYNC1I2 (dynein cytoplasmic 1 intermediate chain 2)
- TUBB2A (tubulin beta 2A class IIa)
- RAP1GAP2 (RAP1 GTPase activating protein 2)
- WDPCP (WD repeat containing planar cell polarity effector)
- RSPH3 (radial spoke head 3)
- PSMA6 (proteasome 20S subunit alpha 6)
- CCDC188 (coiled-coil domain containing 188)
- DIABLO (diablo IAP-binding mitochondrial protein)
- SUMO2 (small ubiquitin like modifier 2)
- TSGA10 (testis specific 10)
- HSPA1B (heat shock protein family A (Hsp70) member 1B)
- IMMP2L (inner mitochondrial membrane peptidase subunit 2)
- CNTRL (centriolin)
- TTC8 (tetratricopeptide repeat domain 8)
- TEKT2 (tektin 2)
- UBR4 (ubiquitin protein ligase E3 component n-recognin 4)
- HSPA8 (heat shock protein family A (Hsp70) member 8)
- UBE2B (ubiquitin conjugating enzyme E2 B)
- ATP5PF (ATP synthase peripheral stalk subunit F6)
- FAM161A (FAM161 centrosomal protein A)
- CIMAP1D (CIMAP1 family member D)
- ATP5F1D (ATP synthase F1 subunit delta)
- PARK7 (Parkinsonism associated deglycase)
- PPP1R3D (protein phosphatase 1 regulatory subunit 3D)
- POC1B (POC1 centriolar protein B)
- BEST2 (bestrophin 2)
- CBLN2 (cerebellin 2 precursor)
- WDR11 (WD repeat domain 11)
- CACNA2D2 (calcium voltage-gated channel auxiliary subunit alpha2delta 2)
- DNAI4 (dynein axonemal intermediate chain 4)
- TUBB6 (tubulin beta 6 class V)
- PSMD2 (proteasome 26S subunit ubiquitin receptor, non-ATPase 2)
- CPTP (ceramide-1-phosphate transfer protein)
- CBLN4 (cerebellin 4 precursor)

Gene class: Flagellar centriole (subcellular location)
